Organism: Homo sapiens
Source: Harmonizome dataset HMDB Metabolites of Enzymes
Set type: metabolite
Association: protein-metabolite associations by manual literature curation
Measurement: association by literature curation

Genes (34):
- APOA1 (apolipoprotein A1)
- APOA4 (apolipoprotein A4)
- APOA5 (apolipoprotein A5)
- APOB (apolipoprotein B)
- APOC3 (apolipoprotein C3)
- APOE (apolipoprotein E)
- CD36 (CD36 molecule (CD36 blood group))
- CEL (carboxyl ester lipase)
- CES1 (carboxylesterase 1)
- CETP (cholesteryl ester transfer protein)
- CPT1A (carnitine palmitoyltransferase 1A)
- CPT1B (carnitine palmitoyltransferase 1B)
- CPT2 (carnitine palmitoyltransferase 2)
- DGAT1 (diacylglycerol O-acyltransferase 1)
- DGAT2 (diacylglycerol O-acyltransferase 2)
- LIPA (lipase A, lysosomal acid type)
- LIPC (lipase C, hepatic type)
- LIPE (lipase E, hormone sensitive type)
- LIPF (lipase F, gastric type)
- LIPG (lipase G, endothelial type)
- LPL (lipoprotein lipase)
- MGLL (monoglyceride lipase)
- MOGAT1 (monoacylglycerol O-acyltransferase 1)
- MOGAT2 (monoacylglycerol O-acyltransferase 2)
- MOGAT3 (monoacylglycerol O-acyltransferase 3)
- MTTP (microsomal triglyceride transfer protein)
- P4HB (prolyl 4-hydroxylase subunit beta)
- PLB1 (phospholipase B1)
- PNLIP (pancreatic lipase)
- PNLIPRP1 (pancreatic lipase related protein 1)
- PNLIPRP2 (pancreatic lipase related protein 2 (gene/pseudogene))
- PNPLA3 (patatin like domain 3, 1-acylglycerol-3-phosphate O-acyltransferase)
- PNPLA4 (patatin like domain 4, phospholipase and triacylglycerol lipase)
- SLC27A1 (solute carrier family 27 member 1)

Gene set: TG(24:1(15Z)/18:3(9Z,12Z,15Z)/22:2(13Z,16Z))
Link: http://www.hmdb.ca/metabolites/HMDB52291
